ZNF441 (zinc finger protein 441)
Homo sapiens, ChEA3 tissue library, prostate

Content: genes co-expressed with the factor in samples of this tissue

Co-expressed genes (300):
ZNF616, ZNF480, CLASP2, GIGYF2, ZNF17, NXNL2, TERF1, PGBD2, ZNF449, XRCC2, PUS7L, CCDC171, ZNF197, ZNF776, CAPN7, ERCC6, ZNF808, USP15, ZNF81, ZNF37A, ATRX, ZNF780B, SCGB3A2, ZNF85, ZNF717,
KRABD5, ZC3H14, MRE11, ZNF33B, PPIP5K2, ZNF254, ZNF780A, TRIP11, CCDC66, ZNF280D, PHACTR3, ZNF493, ARHGAP15, CTD-2311M21.2, ZNF549, CENPC, CYP46A1, CLOCK, ZNF181, NAPG, TIGD1, ZNF44, ZNF548, SPICE1, ZNF37BP,
ZNF782, ZNF551, KCNV1, RBAK, TEX9, CDC27P1, B4GALNT2, TMC2, ZNF708, DDHD1, ZKSCAN8, EPM2AIP1, IFT88, GPR137C, LNPK, RP11-749H20.3, ZDHHC15, ZNF433, SYAP1, RLIM, ORC2, AP002962.1, DIAPH2, TRAPPC3L, DPH6,
H2BC21, TOGARAM1, ATF7IP, CCDC148, TPH2, ZNF621, FCRL5, ZNF470, UBR3, SECISBP2L, ZNF529, ADAM32, ZRANB3, IGFL4, ZNF675, CARF, THOC1, ANKEF1, TBC1D32, NDUFAF6, ZNF844, RANBP2, ZZZ3, TRPM7, ZNF429,
HIBCH, RP11-453N18.1, ZNF33A, H2BC18, PLEKHD1, LCLAT1, LHFPL5, TTC21B, TET2, CPN2, ZNF136, DYNAP, ARHGAP28, H2BC7, EPC1, OXTR, POLK, EFHC1, DNAH14, ZDHHC21, HTN1, ELOC, EFCAB6, ANKRD17, KANSL1L,
SULT1C5P, ZSCAN30, PHF20L1, ZNF528, ZNF141, ZFYVE16, POU5F2, BRWD1, EFCAB3, SMCHD1, ZNF586, MUC7, DELEC1, WHAMMP2, ZNF670-ZNF695, THAP6, FBXO15, PPP2R3A, ZFHX4, AC000367.1, SLC25A53, SPATA6L, HTRA4, ZNF233, CCDC7,
ZFP14, KATNAL2, SAMD8, JMJD1C, NPAP1, SPEF2, ZNF28, PIAS2, UGGT2, CCDC122, FNIP1, RPGRIP1L, DNAJC10, TRBV10-3, SAR1A, ANKRD36BP2, HEMK2, NOPCHAP1, RBM12B, SCRN3, CTD-2245F17.3, UEVLD, SLC4A1AP, DNAJB14, BRCC3,
LLPH, TASOR, ZNF525, ZBTB37, PGGT1B, CLN5, ARHGEF9, CFAP69, CCDC169, INTU, ZNG1A, TRBVA, ZNF224, SHPRH, ZNF252P, SCAI, SENP7, RP11-226E21.4, ASPA, FRK, ZNF253, PIK3C2A, RBM28, CRYBG3, PHC3,
BPTF, CCDC91, ZNF606, CTD-2557P19.4, HHLA1, DNAL1, STX17, ANKRD20A8P, CRBN, RPAP2, ZYG11B, ARID2, ZNF721, EPPIN, ZNF124, ALMS1, ZNF557, DCAF13, ZNF773, ATG2B, DNTTIP2, NPAT, OR11A1, PPP6R3, RP11-646I6.3,
CFAP70, IYD, SPTLC3, TTC3, SLC9A7, ZNF41, CHIC1, GOLGA4, CSMD3, GPATCH2, TET1, SPATA7, ACADSB, FGF13, MIS18BP1, FSIP2, ABCA5, PHF3, SPATA17, ZSCAN23, RUFY2, ATAD2B, SCAF11, ZNF347, CAPS2,
VPS13C, KIAA0586, UBN2, MIPOL1, CPEB4, PTPN4, CFL1P1, LINC00680, DCUN1D1, PCMTD1, RBM41, ZNF471, TMEM106B, RAD51B, DSTNP1, TTC14, TMOD2, TMEM161B, SLFN12L, USP33, TMEM67, ABCA9, AC024560.3, ADH4, ATP9B,
ZNF564, PLCB4, C11orf58, TLK2, ZDHHC17, ZNF772, ZNF417, TFPI, GCC2, ZNF667, DOP1A, ZNF611, CCNT2, GPLD1, UTS2B, HNRNPR, ZNF91, MTHFD2L, HYCC2, HLA-DQA1, ACSM2B, CCDC14, PRDM7, POLG2, FOXJ3
